Organism: Mus musculus
Source: TFLink, small- and large-scale evidence

Targets (1681):
1700028K03Rik, 2310033P09Rik, 2700049A03Rik, 4930519G04Rik, 4930558K02Rik, 4931422A03Rik, 9430069I07Rik, 9530068E07Rik, A930009A15Rik, Abat, Abcb4, Abcc1, Abcc3, Abcg4, Abhd15, Abhd17b, Abi1, Abi3, Abl1, Abt1, Acad12, Acbd4, Ackr1, Acly, Acox3,
Acp2, Acsl6, Actb, Actn3, Acyp2, Adam11, Adam17, Adam33, Adamts3, Adap1, Adcy6, Add1, Add2, Add3, Adgre4, Adgrg5, Adnp, Adora3, Adrm1, Aff4, Ago1, Ago3, Ahcyl2, Aida, Ak1,
Akap13, Akap7, Akna, Aknad1, Akr1b1, Akt1s1, Aktip, Aldh1b1, Aldh3a2, Aldh3b1, Aldh4a1, Alg12, Alg13, Alg3, Alg9, Alkbh1, Alox5ap, Alpk1, Alpl, Alyref2, Amfr, Amotl1, Amz2, Anapc16, Ank1,
Ank3, Ankk1, Ankrd13a, Ankrd13c, Ankrd35, Ankrd37, Ankrd40, Ankrd48, Ankrd55, Ankrd63, Anp32a, Anp32e, Anxa2, Aoc1, Aox1, Ap1b1, Ap2m1, Ap5s1, Apcs, Api5, Apobec1, Apobr, Appl1, Appl2, Aqp8,
Aqp9, Arel1, Arf1, Arhgap15, Arhgap18, Arhgap25, Arhgap27, Arhgap30, Arhgef10l, Arhgef11, Arhgef12, Arhgef18, Arhgef33, Arih2, Arl4d, Arl6ip1, Armc7, Arpc5l, Arrb1, Art4, Art5, As3mt, Asap1, Asb1, Asb3,
Asf1b, Ash1l, Asic4, Asphd1, Asxl1, Asxl2, Atad1, Atad2b, Atad5, Atf7ip, Atg16l2, Atg2b, Atic, Atosb, Atp13a3, Atp2c1, Atp5f1a, Atp5f1b, Atp5pf, Atp6v0a1, Atp6v1h, Atp7a, Atp8a1, Atp8a2, Atrnl1,
Atxn2, Aurka, Aurkaip1, Avil, B230217C12Rik, B2m, B4galt7, B9d2, Bag1, Bank1, Batf3, Bbs4, Bbs5, Bcl3, Bcl9, Bhlhe40, Bhlhe41, Birc5, Birc6, Blvrb, Bms1, Bnip2, Bnip3l, Bod1, Bola3,
Bptf, Brd1, Bri3bp, Brwd3, Btaf1, Btbd2, Btf3l4, Btnl10, C1galt1, C1ra, C1s1, C2cd3, C3, C3ar1, Ca1, Ca12, Ca2, Cables2, Cacna1c, Cacna1s, Cacnb3, Calcoco1, Calm1, Calm2, Calm3,
Calr, Camk1d, Camkmt, Caml, Camsap2, Cand2, Capza2, Caskin2, Cbfa2t3, Cbfb, Cbl, Ccdc12, Ccdc124, Ccdc138, Ccdc159, Ccdc167, Ccdc174, Ccdc186, Ccdc59, Ccdc63, Ccdc71, Ccdc88b, Ccm2, Ccm2l, Ccnd3,
Ccng2, Ccrl2, Ccz1, Cd180, Cd1d1, Cd200r3, Cd200r4, Cd274, Cd300lf, Cd40, Cd53, Cd59b, Cd68, Cd81, Cd82, Cda, Cdc123, Cdc14b, Cdc16, Cdc42, Cdc42bpa, Cdc42se1, Cdca7, Cdk20, Cdk5rap2,
Cdk9, Cdkn2a, Cdr2l, Cebpg, Cela3b, Celf3, Celf6, Cenpl, Cep120, Cep164, Cep250, Cep55, Cep70, Cep85, Cers2, Ces2g, Cfap126, Cfap20, Cfap57, Cfap97d1, Cfh, Cfp, Chd2, Chek2, Chid1,
Chil5, Chmp1b2, Chmp5, Chn1, Chpf2, Chst15, Cic, Cirsr, Cish, Ckap4, Cks2, Clca3a1, Clca3a2, Clca4b, Clcn2, Clcn3, Clec12a, Clec16a, Clec2d, Clec4a2, Clec4d, Cln3, Cln8, Clns1a, Clock,
Cltb, Cmah, Cmc1, Cmtr1, Cnot12, Cnot6, Cnot6l, Cnr2, Cntnap1, Cntrl, Cog8, Col15a1, Colec11, Comtd1, Cops7b, Coro2a, Cox10, Cox7a1, Cpa1, Cpa3, Cpeb3, Cpox, Cradd, Crat, Creb1,
Creg1, Creld2, Crem, Crisp1, Crisp2, Crtc3, Cryba4, Csde1, Csf2rb, Csf2rb2, Cspp1, Cst3, Cstf2t, Ctdsp1, Ctdsp2, Ctnnb1, Ctse, Cttnbp2, Ctu2, Cuedc2, Cul4a, Cux1, Cwc15, Cxcr5, Cxxc1,
Cyb5b, Cyb5r3, Cyba, Cycs, Cyhr1, Cyp17a1, Cyp2w1, Cyp4f13, Cyp4f16, Cyrib, Cysltr1, Cyth1, Cyth3, Czib, D930020B18Rik, Daam1, Dars2, Dbil5, Dcaf11, Dctn6, Dcun1d5, Ddb2, Ddc, Ddias, Ddit4,
Ddx19a, Ddx51, Ddx56, Dedd, Degs1, Dennd10, Dennd2c, Dennd2d, Dennd4b, Denr, Depdc1b, Dgkd, Dgkg, Dgki, Dgkz, Dhdh, Dhfr, Dhrs7, Dhtkd1, Dhx8, Diablo, Diaph1, Dip2a, Disp2, Dmac1,
Dmap1, Dmwd, Dmxl1, Dnaja1, Dnaja4, Dnajb5, Dnajc10, Dnajc19, Dnajc5g, Dock10, Dock11, Dock4, Dock8, Dok2, Dpagt1, Dpcd, Dpep2, Dpf1, Dpy19l4, Drc8, Dsc2, Dstyk, Dtx3, Dusp12, Dusp13,
Dusp16, Dusp19, Dusp2, Dusp3, Dync1i2, Dync2h1, Dynll1, E130116L18Rik, E2f8, Eaf1, Ebna1bp2, Ebp, Ecd, Ece2, Ech1, Eef1a1, Eef1akmt1, Eef1akmt4, Eef2k, Efcab8, Eftud2, Egf, Egfl7, Egr1, Ehbp1,
Ehd1, Ehd3, Eif2b3, Eif3h, Eif3l, Eif4e2, Ell3, Elmo2, Elovl5, Emg1, Emid1, Entpd5, Entrep3, Eogt, Epn1, Epor, Eps15, Ercc3, Erich1, Erlec1, Ermap, Ero1a, Erv3, Esf1, Espnl,
Evi5, Exd2, Exoc1, Exoc2, Exoc3, Exoc5, Exoc7, Exosc2, Exosc4, Eya3, Ezh2, Fa2h, Fam110a, Fam117a, Fam120a, Fam13b, Fam149b, Fam169a, Fam187a, Fam193b, Fam3b, Fam98b, Fancc, Farp2, Farsa,
Fas, Fbxl12, Fbxl17, Fbxo21, Fbxo31, Fbxo38, Fbxw4, Fcer1a, Fcgr1, Fcgr2b, Fcrl1, Fer1l5, Fermt3, Fes, Fetub, Fgd1, Fgd6, Fibp, Fiz1, Fkbp1a, Flcn, Fli1, Flvcr1, Flywch1, Fmo5,
Fnbp4, Fntb, Foxk2, Frrs1, Fryl, Ftdc2, Fuca1, Furin, Fxyd5, Fyb1, Fyco1, Gabpa, Gadd45a, Gadd45g, Gal3st2, Galr3, Gapdh, Gar1, Gart, Gata1, Gbp4, Gbp7, Gcat, Gcnt1, Gcnt2,
Gdf9, Gdpd5, Gfi1b, Gfm2, Ggt1, Ghdc, Gid8, Gin1, Git2, Glipr1, Glo1, Gls, Glt6d2, Glud1, Gm10384, Gm10644, Gm10699, Gm10840, Gm10912, Gm11175, Gm13547, Gm14548, Gm14862, Gm16253, Gm17545,
Gm20532, Gm20661, Gm27029, Gm2a, Gm49486, Gm5447, Gm5464, Gm5475, Gm9936, Gmfb, Gnai3, Gnas, Gnat2, Gnb3, Gne, Gng7, Gngt2, Golga7, Golph3l, Golt1b, Gp5, Gpatch1, Gpatch8, Gpbar1, Gpn2,
Gpr146, Gpr174, Gpr18, Gpr35, Grap2, Grb2, Grcc10, Grep1, Grn, Gsdmd, Gse1, Gskip, Gstm1, Gtf2a2, Gtf2e2, Gtf3c6, Gypa, Gypc, H1f2, H1f5, H2ac12, H2bc18, H2bc4, H4c1, Hacd2,
Hacd3, Hacd4, Hap1, Hat1, Havcr2, Hbp1, Hcar2, Hdac4, Hdac6, Hdac7, Hdc, Hemgn, Hemk1, Herc1, Hexa, Hfe, Hivep1, Hk1, Hmbox1, Hmbs, Hmgb2, Hnrnpf, Hoga1, Hook2, Hpgds,
Hpn, Hsd17b11, Hsdl2, Hsp90aa1, Hsp90ab1, Hsp90b1, Hyal2, Hycc1, Iba57, Ica1, Icam1, Icam2, Id3, Idh1, Ier5, Ifnlr1, Ifrd2, Ift20, Ift46, Ift57, Ift88, Ighmbp2, Igkv10-95, Igsf8, Ikzf2,
Il10rb, Il13, Il16, Il1b, Il1r2, Il1rl1, Il33, Il4, Il6, Il7, Il9r, Imp4, Ing4, Inhca, Inmt, Ints1, Ints8, Ippk, Iqsec1, Irak2, Irf2bpl, Isca1, Isg20, Itga2b, Itgb1,
Itgb7, Itm2b, Itpa, Itpk1, Itpkb, Itpr3, Itpripl1, Itsn1, Jmjd1c, Jmy, Jrkl, Junb, Kalrn, Kank2, Kat2b, Kat6a, Kat7, Kbtbd4, Kcnq1, Kdm2b, Kdm4d, Kel, Khdc4, Kif16b, Kif7,
Kifap3, Kifc2, Kifc5b, Klhdc8b, Klhl15, Klhl18, Klhl20, Klhl6, Kmo, Knstrn, Krt88, Ksr1, Larp4, Lcp1, Ldha, Lemd2, Lgals9, Lgmn, Lhfpl2, Lima1, Limd2, Limk2, Lin54, Lix1, Llgl2,
Lmbr1l, Lmna, Lmnb2, Lmo2, Lpin2, Lrig1, Lrig2, Lrpap1, Lrrc41, Lrrc59, Lrrc66, Lrrc8a, Lrrfip2, Lsm6, Lsmem1, Lsp1, Ly96, Lypla2, Madd, Malsu1, Man2a2, Manbal, Map1lc3b, Map3k2, Map4,
Map4k3, Map7d1, Mapk6, Marchf5, Marchf8, Mat2b, Mblac2, Mbnl1, Mboat7, Mc5r, Mcam, Mcm2, Mcmbp, Mcph1, Mcpt2, Mcrs1, Mcts1, Mdn1, Med7, Mef2c, Megf9, Meis1, Mettl16, Mettl28, Mettl3,
Mettl6, Mff, Mgat1, Mgat5, Mgst2, Mia2, Mia3, Mical1, Micall2, Mief2, Mif4gd, Mindy2, Mkks, Mknk1, Mknk2, Mlip, Mlkl, Mmd, Mmp27, Mob3c, Mogat2, Mogs, Mon2, Morc4, Morf4l2,
Morn2, Mpnd, Mpzl1, Mpzl2, Mrgpra9, Mrgpre, Mrnip, Mrpl1, Mrpl16, Mrpl20, Mrpl21, Mrpl33, Mrpl38, Mrpl39, Mrpl48, Mrpl52, Mrps22, Mrps31, Mrtfa, Msh6, Msto1, Mt1, Mta2, Mtap, Mterf4,
Mtfr1, Mtmr12, Mtmr9, Mttp, Muc1, Mvb12a, Myb, Mycbp2, Myh10, Mylk3, Myo18a, Myo1f, Mysm1, Mzt1, N4bp1, Naa15, Naa25, Naglu, Nagpa, Naif1, Nans, Napa, Napepld, Napsa, Nasp,
Nav2, Nck2, Ncoa6, Ndel1, Ndfip1, Ndor1, Ndrg3, Ndst2, Ndst3, Ndufa13, Ndufa3, Ndufb5, Ndufs2, Necap1, Necap2, Nek6, Nek7, Nek8, Nelfa, Nepn, Nexn, Nf1, Nfam1, Nfat5, Nfe2l1,
Nfic, Nfkbia, Nfkbie, Nfkbiz, Nfs1, Nfya, Ngrn, Nhp2, Niban3, Nicn1, Nip7, Nipsnap2, Nkapl, Nkpd1, Nlgn3, Nlrp1b, Nlrp3, Nlrp6, Nme4, Nmnat2, Noa1, Noc4l, Nox1, Npdc1, Npm1,
Nprl3, Nr1h3, Nrg4, Nrip1, Nrxn1, Nrxn2, Nsa2, Nsfl1c, Nsun4, Nt5c3, Nt5dc3, Nt5m, Nucb1, Nudt1, Nudt19, Nuggc, Nup205, Nup35, Nupr1, Nvl, Odad1, Odad3, Odad4, Odf2l, Ogfrl1,
Oit3, Oprd1, Or7h8, Orai3, Osbpl11, Osbpl9, Oscar, Osm, Otos, Otud7b, Ovca2, Oxa1l, Oxsr1, P2ry14, Pacsin2, Pafah1b3, Pafah2, Pak1ip1, Pak4, Pank1, Panx3, Papola, Paqr7, Parl, Parn,
Parp3, Parvb, Patz1, Pax6, Pbx4, Pcbp3, Pcbp4, Pcdh1, Pcgf5, Pcnx1, Pctp, Pcyox1l, Pcyt1b, Pdcd4, Pde4b, Pde6a, Pdia2, Pdia4, Pdk1, Pdk2, Pdk3, Pdxk, Peli1, Pemt, Pex6,
Pfdn1, Pfdn4, Pfkm, Pgap3, Pgap6, Pgk1, Pgm2, Phactr1, Phb2, Pheta2, Phf21a, Phf8, Phkb, Phlda2, Picalm, Pick1, Piga, Pigc, Pigo, Pigq, Pigt, Pigu, Pigv, Pigz, Pik3ca,
Pik3cg, Pik3r1, Pik3r6, Pikfyve, Pip4p1, Piwil4, Pkd1l2, Pkd1l3, Pkig, Pklr, Pkm, Pla2g1b, Pla2g4c, Plaur, Plec, Plekha1, Plekhg3, Plgrkt, Plpp1, Plppr2, Plvap, Plxnc1, Pnisr, Pnpla6, Poc5,
Pofut1, Poglut1, Poldip3, Poll, Polr1b, Polr2g, Polr2k, Polr3a, Polr3gl, Pomk, Pon3, Popdc2, Pou2f1, Ppa1, Ppfia1, Ppfibp2, Ppif, Ppm1m, Ppox, Ppp1cb, Ppp1r15b, Ppp2cb, Ppp2r2d, Ppp2r3a, Ppp4c,
Prcp, Prdm1, Prdm10, Prdm15, Prdm9, Prdx1, Prdx2, Prelid2, Prepl, Prex1, Prg3, Prkab1, Prkacb, Prkag2, Prkce, Prkcq, Prkcsh, Prkcz, Prkd3, Prkrip1, Prkx, Prnd, Prr13, Prr14, Prrc2c,
Prx, Prxl2c, Psap, Psat1, Psen2, Psip1, Psma4, Psma6, Psmb2, Psmb5, Psmc3ip, Psmd11, Psmd5, Psme3, Psme4, Pstk, Ptch1, Ptdss2, Ptger4, Ptges3, Ptges3l, Ptk2, Ptov1, Ptp4a1, Ptpa,
Ptpn12, Ptpn2, Ptpn9, Ptprc, Pttg1ip, Pym1, Qser1, Qsox1, R3hcc1l, Rab11a, Rab21, Rab37, Rab40c, Rab43, Rab7, Rabep2, Rabepk, Rabgap1l, Rabgef1, Rad23a, Rad51b, Rad52, Ralgapa2, Ralgps2, Rap1a,
Rapgef6, Rara, Rars1, Rasal1, Rasgrp2, Rasgrp4, Rassf1, Rbbp7, Rbks, Rbm19, Rbm41, Rbm48, Rbm6, Rbp2, Rc3h2, Rcbtb2, Rcc1l, Rcn1, Rcsd1, Rdm1, Recql, Recql5, Relt, Rem2, Rffl,
Rfx7, Rgl1, Rgs12, Rgs18, Rgs19, Rgs9, Rhag, Rheb, Rhoh, Rhot1, Rin3, Ripor1, Rlbp1, Rnaseh2a, Rnf121, Rnf135, Rnf166, Rnf185, Rnf212, Rnf215, Rnf24, Rnf44, Rnft2, Rnps1, Romo1,
Rpf1, Rph3a, Rpl13a, Rpl28, Rpl31, Rpl34, Rpl37, Rpl7l1, Rps19bp1, Rps20, Rps21, Rps6ka1, Rps6ka3, Rps6kc1, Rpusd2, Rrm1, Rrp1, Rrp9, Rsrc2, Rsrp1, Rubcnl, Rundc1, Ryr1, S100a3, S100a4,
Samd10, Samd13, Samd8, Samsn1, Sanbr, Sbf1, Scamp2, Scamp4, Scarb1, Scoc, Scrn2, Scrn3, Sdccag8, Sde2, Sdf2l1, Sdf4, Sdsl, Sebox, Sec14l1, Sec22b, Sec23ip, Sec24a, Sec24d, Selenoh, Selenos,
Selplg, Sema4a, Sema4d, Senp3, Septin1, Septin6, Septin8, Septin9, Serf2, Serpinb9b, Sez6l2, Sfi1, Sfmbt1, Sft2d1, Sgk1, Sgk3, Sgpl1, Sgta, Sh2d3c, Sh3bp5l, Sh3glb1, Sh3kbp1, Shb, Shcbp1l, Shfl,
Shld1, Shoc1, Siae, Siglech, Sipa1l3, Sla, Slc12a4, Slc12a6, Slc17a1, Slc17a4, Slc17a5, Slc1a5, Slc22a3, Slc23a2, Slc25a21, Slc25a23, Slc25a25, Slc25a46, Slc26a11, Slc28a2, Slc29a1, Slc2a3, Slc2a9, Slc30a10, Slc33a1,
Slc34a3, Slc37a3, Slc38a5, Slc38a6, Slc39a11, Slc39a13, Slc40a1, Slc41a3, Slc43a2, Slc4a1, Slc4a10, Slc4a2, Slc52a3, Slc5a10, Slc60a1, Slc68a1, Slc7a1, Slc7a5, Slco5a1, Slfn14, Slfn9, Slirp, Slmap, Slx4ip, Slx9,
Smad6, Smdt1, Smg6, Smim12, Smim15, Smim3, Smpd5, Smurf1, Snapc1, Snd1, Snrnp27, Snrnp35, Snx11, Snx12, Snx21, Snx29, Snx8, Soat1, Son, Sowaha, Sp100, Sp2, Spag9, Spata17, Spata45,
Specc1, Spg21, Sphk1, Spi1, Spink10, Spink4, Spire2, Spmap2, Spns2, Spns3, Spr, Spring1, Spry1, Spryd4, Spta1, Sptan1, Sptb, Srd5a3, Srgap2, Srp72, Srpk2, Srr, Srrm2, Srsf10, Srsf7,
Ss18l2, Ssbp2, Ssbp3, Ssc4d, Ssr2, St7, Stab1, Stab2, Stap1, Stat3, Stat5a, Stc2, Steap3, Stil, Sting1, Strn, Stx12, Stx16, Styk1, Suclg1, Sucnr1, Sumf2, Supt16, Surf6, Susd3,
Svbp, Syngap1, Syngr1, Synj2, Synj2bp, Syp, Syt11, Syt2, Szrd1, Taf13, Taf1a, Taf4, Tal1, Taok3, Tars1, Tbc1d1, Tbc1d14, Tbc1d17, Tbc1d22b, Tbc1d8, Tbce, Tbl1x, Tbl1xr1, Tbpl1, Tcirg1,
Tcp11l2, Tdrd9, Tent2, Tent5d, Tep1, Tespa1, Tex9, Tfeb, Tff1, Tfr2, Tfrc, Tg, Tgfbr3, Tgif1, Tha1, Thap4, Thyn1, Tigar, Timeless, Timm17a, Tinf2, Tiprl, Tlcd1, Tln1, Tlr6,
Tlr9, Tm2d2, Tm6sf2, Tm9sf3, Tm9sf4, Tmbim1, Tmc4, Tmcc2, Tmeff2, Tmem101, Tmem109, Tmem131, Tmem150b, Tmem156, Tmem161b, Tmem203, Tmem219, Tmem229b, Tmem242, Tmem243, Tmem253, Tmem263, Tmem39a, Tmem65, Tmem86b,
Tmem97, Tmigd3, Tmx1, Tnfaip2, Tnfaip8, Tnfrsf13b, Tnfrsf14, Tnfrsf22, Tnfrsf23, Tnfrsf8, Tnip3, Tnks2, Tnnt1, Togaram2, Tom1l1, Tomm22, Tomm40l, Top3b, Tor1a, Tor1b, Tpgs1, Tpm3, Traf3ip2, Trap1, Trappc14,
Trappc2b, Treml4, Trf, Trim11, Trim14, Trim16, Trim46, Trim56, Trim80, Trip13, Trmt13, Trnt1, Trp53i13, Trpm5, Trpv2, Tsc1, Tsen34, Tsen54, Tsg101, Tsga10, Tspan32, Tspan8, Tspyl3, Tssk6, Ttc23l,
Ttc33, Ttc39d, Ttc5, Ttc7, Ttc8, Ttc9b, Tti2, Ttll13, Ttll6, Ttpal, Ttyh3, Tulp4, Txndc11, Txndc12, Txndc15, Txndc5, Txnip, Tyrobp, Uba7, Ubap1, Ubap2l, Ubash3b, Ubb, Ubc, Ube2e3,
Ube2g1, Ube2l6, Ube2o, Ubl3, Ubl5, Uck2, Ufl1, Unc13d, Upf2, Upp1, Uprt, Uqcc1, Uqcrh, Uqcrq, Urad, Uros, Usf1, Usf3, Usp22, Usp3, Usp31, Usp45, Usp53, Usp54, Uspl1,
Utp6, Vamp4, Vangl1, Vat1, Vcf2, Vcl, Vcpkmt, Vegfd, Vezt, Vma22, Vmn1r4, Vmp1, Vpreb1a, Vps25, Vps28, Vps35l, Vps37b, Vps45, Vrk2, Vsir, Vwa5a, Washc4, Wdr19, Wdr24, Wdr37,
Wdr77, Wdr93, Wfdc21, Wipf1, Wiz, Wnk4, Xbp1, Xiap, Xpnpep1, Xpnpep2, Xpo1, Xpo6, Xrn2, Yae1d1, Yes1, Yipf4, Yjefn3, Ypel3, Ythdf2, Ywhaz, Zbp1, Zbtb11, Zbtb18, Zbtb21, Zbtb24,
Zbtb5, Zbtb6, Zc3h3, Zc3hav1, Zcchc2, Zcchc9, Zdhhc17, Zdhhc24, Zeb2, Zfand4, Zfp1, Zfp106, Zfp148, Zfp26, Zfp27, Zfp275, Zfp287, Zfp292, Zfp316, Zfp512, Zfp516, Zfp524, Zfp53, Zfp541, Zfp563,
Zfp598, Zfp617, Zfp62, Zfp623, Zfp638, Zfp646, Zfp655, Zfp668, Zfp672, Zfp68, Zfp710, Zfp740, Zfp821, Zfp846, Zfp882, Zfp91, Zfp935, Zfyve16, Zfyve26, Zfyve27, Zhx3, Zkscan17, Zmiz1, Zmynd8, Znfx1,
Znhit1, Znhit3, Znrf3, Zpr1, Zscan12, Zzz3

Transcription factor: Rcor1 (REST corepressor 1)
